Organism: Homo sapiens
Source: GeneSigDB
Tissue: Stem Cell
Study organism: Human
Platform: Agilent_HumanGenome
Source paper: PMID 17724462, TableS11

Genes (1449):
AAMP, ABCA1, ABCA7, ABCC3, ABCC9, ABCG1, ABCG2, ABITRAM, AC002094.1, AC007182.1, AC008074.1, AC024575.1, ACAA1, ACKR3, ACOT2, ACOX1, ACSL3, ACTB, ACTG1, ACTG2, ACTL6B, ACTR2, ACYP1, ACYP2, ADAM9,
ADAMTS13, ADAMTS6, ADGRF4, ADGRG1, ADGRG6, ADH6, ADI1, ADIRF, ADPGK, AFAP1, AGR2, AHRR, AKR1C3, AKR1C4, ALB, ALDH1A1, ALDH1A3, ALDH5A1, ALG12, ALKBH6, AMBP, AMFR, AMMECR1, ANAPC7, ANKRD17,
ANKRD30B, ANKRD46, ANKRD53, ANKS1B, ANLN, ANP32A, ANPEP, ANXA1, ANXA10, ANXA11, ANXA2, ANXA3, AP2B1, AP3M1, AP3S2, APH1A, API5, APOA1, APOA2, APOBEC3C, APOE, APOH, APOL2, APOLD1, ARF4,
ARFGEF1, ARFIP1, ARHGAP12, ARHGAP22, ARHGAP28, ARHGEF9, ARID1A, ARL1, ARL5A, ARL5B, ARL6IP1, ARL6IP6, ARMC7, ARNT, ARSJ, ARSK, ARV1, ASIC1, ASPH, ATF3, ATF5, ATG13, ATP13A3, ATP2A2, ATP2A3,
ATP2C2, ATP5F1E, ATP5MC1, ATP5MC2, ATP6AP1, ATP6V1A, ATP6V1G1, ATP8B2, ATPAF1, AURKA, AZGP1, AZI2, B2M, B3GNT3, B4GALT1, B4GALT5, B4GALT6, BAG2, BAG3, BAG5, BAIAP3, BASP1, BATF2, BBS10, BCKDHB,
BCL10, BCL2A1, BEST3, BEX1, BIK, BIRC2, BIRC3, BLZF1, BMP2K, BMPR2, BNIP3, BRD4, BRWD1, BSG, BTBD7, BTG3, C14orf39, C17orf75, C1QB, C2orf72, C3, C4A, C4orf33, C5, C5orf15,
C8orf44, CA3, CALB1, CALCOCO2, CALD1, CAMK2N1, CAP1, CAPZA1, CAPZA2, CARD9, CASP1, CASP3, CASP4, CASP5, CASP9, CAST, CAV1, CAV2, CBR3, CBR4, CCDC126, CCDC138, CCDC167, CCDC191, CCDC47,
CCDC50, CCDC59, CCDC6, CCDC91, CCL20, CCN2, CCND1, CCNG2, CCNJL, CCNT2, CCNY, CD248, CD44, CDC14A, CDC23, CDC42, CDC42SE2, CDH1, CDH11, CDH6, CDK2AP1, CDK2AP2, CDK6, CDK7, CDKN1C,
CDKN2C, CDS1, CEACAM1, CEACAM6, CEMIP, CENPF, CEP170, CEP290, CEP41, CEP72, CEPT1, CERS4, CERS6, CFAP251, CFAP91, CFB, CFHR3, CGREF1, CHCHD3, CHD7, CHPT1, CHRM2, CHRM3, CHRNA5, CHURC1,
CKB, CLCN5, CLDN1, CLDN14, CLINT1, CLOCK, CLSPN, CLTRN, CMTM4, CMTM6, CNEP1R1, CNIH4, CNN3, CNOT11, CNOT12, CNTNAP3B, COA6, COCH, COL2A1, COL3A1, COL4A2, COL4A6, COL6A2, COMMD8, COPS5,
COPS7B, COTL1, COX4I1, COX6C, COX7C, CPNE4, CPS1, CPSF6, CPT1A, CREBL2, CREM, CRIP1, CRIP2, CRIPT, CRISPLD1, CRK, CRLS1, CRTAP, CRYZ, CSF2, CSF3, CSNK1G1, CSTF2, CTDNEP1, CTHRC1,
CTSB, CTSC, CTSZ, CUL3, CUL4B, CUL5, CWF19L1, CXCL1, CXCL2, CXCL3, CXCL5, CXCL6, CXCL8, CXXC5, CYB5D2, CYP1B1, CYP2J2, CYP2R1, CYRIB, DAG1, DAW1, DAZAP2, DBNDD2, DCP1A, DCUN1D5,
DCXR, DDAH1, DDR1, DENND2A, DENR, DEPDC1B, DET1, DFFB, DGKD, DGKG, DHCR24, DHRS2, DHRS3, DHTKD1, DHX33, DHX36, DICER1, DIMT1, DLC1, DLG2, DMAC1, DMTF1, DNAAF4, DNAJA1, DNAJB1,
DNAJB4, DNAJB7, DNAJC11, DNAJC6, DNMT3B, DOK7, DPM2, DPM3, DPYSL2, DPYSL5, DSTN, DTX3, DUSP1, DUSP5, DYNC2I2, DYNLT3, DZIP3, E2F8, ECT2, EFEMP1, EGFR, EGLN1, EGR1, EGR2, EHBP1L1,
EHMT1, EHMT2, EIF2AK2, EIF2S1, EIF4A1, EIF4G2, EIF5A, ELAVL1, ELF3, ELMOD2, ELOC, ENC1, ENO2, ENOX1, ENTPD3, ENTPD4, ENTPD6, EPAS1, EPB41L4B, EPHA2, EPHA3, EPHB3, EPHX1, EPN3, EPSTI1,
ERC1, ERGIC2, ERLEC1, ERLIN1, ERLIN2, ERO1A, ESAM, ETFDH, ETFRF1, ETV4, ETV5, EXD2, EXOC3, EXPH5, F2R, FABP4, FAH, FAIM, FAM111B, FAM114A1, FAM131B, FAM162A, FAM20A, FAM216A, FAM241A,
FAM3C, FAM89A, FANCG, FASN, FAXDC2, FBRS, FBXL12, FBXL2, FBXL3, FBXO5, FBXO7, FBXO9, FDX1, FER, FGA, FGB, FGF1, FGF13, FGF5, FGFBP1, FGFRL1, FHL1, FHL2, FIBP, FMN2,
FOS, FOSB, FOXA1, FOXM1, FOXN3, FOXP1, FOXQ1, FSCN1, FSD2, FTH1, FTL, FUBP1, FUCA2, FUT4, FYTTD1, FZD4, FZD8, G0S2, G3BP2, GABARAP, GABPB2, GAD1, GADD45A, GALNT10, GALNT2,
GALNT3, GALNT4, GALNT7, GAPDH, GATA6, GATAD1, GATD1, GBP2, GBP3, GBP5, GBX2, GCC2, GCH1, GCHFR, GCLM, GCNA, GCNT3, GDPD1, GEM, GEMIN2, GFM2, GGCX, GHITM, GID8, GINS3,
GIPC1, GJB2, GK, GLI3, GLRB, GLS, GLUD1, GMFB, GNA11, GNAI1, GNAI2, GNAQ, GNAS, GNB5, GOLGA1, GOLGA2, GOLGA3, GOLGA4, GOPC, GOT1, GPNMB, GPR107, GPR135, GPR157, GPR68,
GPR87, GPRC5A, GPRC5B, GRB10, GRHPR, GRK6, GSPT1, GSTM3, GTF2E1, GTF2F2, GTPBP6, GYPC, H1-2, H1-4, H2AC1, H2AC12, H2AC21, H2AC25, H2AC6, H2AC7, H2AX, H2AZ2, H2BC11, H2BC12, H2BC12L,
H2BC13, H2BC14, H2BC15, H2BC17, H2BC21, H2BC3, H2BC5, H2BC9, H6PD, HAS2, HBA1, HDGF, HDIP1, HERC5, HERPUD2, HESX1, HEXIM1, HGS, HIPK1, HIVEP2, HK2, HLA-DRA, HMGA2, HMGB2, HMGCR,
HMGN4, HMMR, HMOX1, HOXA10, HOXA13, HOXA4, HOXB13, HOXC8, HP, HPRT1, HPSE, HS2ST1, HSD17B2, HSD17B6, HSPA9, HUWE1, IARS1, ID2, IER5L, IFI16, IFI44, IFI44L, IFI6, IFIH1, IFIT5,
IFITM1, IGF2BP2, IGF2R, IGFBP6, IGSF8, IL13RA2, IL15, IL17RC, IL1RAP, IL22RA1, IL6R, IL6ST, IMMP2L, IMPA1, IMPA2, INAVA, INHBA, INHBB, INSIG2, IQCK, IQSEC1, ISG15, ISG20, ISL1, ITGA3,
ITIH1, ITPKA, JMJD4, JUN, JUP, KAT14, KATNAL1, KCNJ2, KCNJ8, KCNK1, KCNN4, KCTD10, KCTD20, KCTD5, KCTD8, KDELR2, KEAP1, KHK, KIAA0319L, KIAA0408, KIAA0513, KIAA1191, KIAA1958, KIAA2013, KIF13A,
KIF20A, KIF2A, KITLG, KLF11, KLF2, KLF5, KLF6, KMT5A, KPNB1, KRR1, KRT14, KRT18, KRT34, KRTAP1-5, KRTAP4-7, KTN1, L3HYPDH, LAMA5, LAMB3, LAMC1, LAMP1, LAMP2, LAMP3, LANCL1, LARP6,
LBR, LCN2, LEPROT, LHFPL2, LHFPL6, LHX2, LIFR, LIMK1, LIMS1, LITAF, LMBR1, LMNB1, LMO4, LPCAT4, LPGAT1, LPP, LRATD1, LRATD2, LRP10, LRRC14, LRRC40, LRRC8A, LRTM1, LSM11, LTBR,
LTO1, LYPD6, LYPLA1, LYRM7, MACIR, MACROH2A1, MAEA, MAGED1, MAL, MALL, MALT1, MAN2A1, MAP2K4, MAP3K14, MAP3K2, MAP4K4, MAPK1, MAPK13, MAPK6, MARCHF4, MARCHF5, MARCHF6, MATCAP2, MATN2, MBNL2,
MCAM, MCFD2, MCM6, MDK, MED22, MED4, MEPCE, MEST, METTL2B, MFAP1, MFSD1, MID1IP1, MISP, MIX23, MKI67, MKNK2, MLF1, MLLT11, MMAA, MMP13, MMP7, MMUT, MORF4L1, MPDU1, MRPL44,
MRPS24, MRPS25, MRPS30, MST1, MT1B, MT1E, MT1G, MT1X, MT2A, MTARC1, MTMR9, MTRF1, MUC5AC, MX1, MX2, MXD1, MXI1, MYL6, MYO1C, MYO1D, N4BP2, NADK, NANOS1, NAP1L2, NBN,
NCBP1, NCOA1, NDEL1, NDFIP2, NDUFA12, NDUFAF1, NDUFB4, NDUFB5, NEBL, NECAP2, NECTIN3, NF2, NFATC3, NFE2, NFIA, NFYB, NGEF, NHERF1, NHP2, NIN, NIPSNAP1, NIPSNAP2, NKAPD1, NLRP3, NMD3,
NMI, NMNAT2, NMRK1, NMT2, NMU, NNMT, NOC3L, NOP10, NOTCH1, NOTCH2NLA, NPNT, NPTX1, NPY2R, NR1D2, NR2F2, NR4A1, NRBP2, NREP, NSD2, NSF, NSMF, NSUN3, NT5DC2, NUCKS1, NUDT10,
NUDT15, NUDT21, NUDT4, NUMB, NUP133, NUP160, NUP210, NUP50, NUP62, OAS1, OAS2, OASL, OCIAD1, OGDHL, OGG1, OGT, OLFM1, ONECUT2, ORM1, OSBPL2, OSBPL3, OSGEP, OSTM1, OTULINL, OXNAD1,
OXSM, P4HA1, P4HA2, P4HA3, P4HB, PABPC1, PABPC3, PACSIN2, PAFAH1B1, PAFAH1B2, PAH, PAK1IP1, PAK2, PAM, PAPOLA, PAQR8, PARD6B, PARP12, PARP14, PARP8, PARVA, PBX1, PBX3, PBXIP1, PCBD1,
PCDH18, PCDH19, PCDH20, PCGF3, PCIF1, PCMTD1, PCSK9, PCTP, PDCD10, PDCD6, PDCL, PDE4A, PDE6D, PDGFB, PDGFC, PDIK1L, PDK1, PDLIM5, PDXK, PDZD8, PDZRN3, PECAM1, PEX13, PEX19, PFAS,
PHACTR3, PHACTR4, PHB1, PHC2, PHLDA2, PHTF1, PI4K2B, PIDD1, PIGF, PIGV, PINK1, PIP4P2, PIP5K1A, PIR, PJA2, PKD1, PKD2, PKN1, PLA2G4A, PLA2G7, PLAT, PLCD3, PLCE1, PLCXD1, PLD1,
PLEKHA3, PLEKHA4, PLEKHA8, PLEKHB2, PLEKHF2, PLOD2, PLP2, PLPP6, PLSCR1, PML, PNISR, PNN, PNO1, PNPLA2, PNPT1, PODXL, POFUT2, POLA1, POLG2, POLI, POLR2E, POLR2L, PPA1, PPARD, PPFIA1,
PPFIBP1, PPIC, PPIL1, PPP1CB, PPP1R8, PPP2CB, PPP2R1B, PPP3CC, PPP6C, PPT2, PRDM12, PRDX2, PRDX3, PRELID3A, PREX1, PRKAR1A, PRKCZ, PRMT2, PRMT3, PROCR, PROS1, PROSER1, PRPS1, PRPS1L1, PRPS2,
PRPSAP1, PRR11, PRR15, PRTFDC1, PSEN1, PSMC5, PSMD12, PSMD5, PTBP1, PTGES, PTGFR, PTGS2, PTN, PTP4A2, PTPN1, PTPN12, PTPN21, PTPRF, PTPRM, PTPRR, PTPRZ1, PTTG1IP, PUM2, PURB, PUS7,
PWP1, PYGB, QKI, QSOX1, RAB10, RAB14, RAB27A, RAB28, RAB3D, RAB4A, RABGAP1L, RABGGTB, RAC2, RAD23B, RAD51C, RAI14, RALBP1, RANBP9, RAP1GDS1, RAP2A, RAP2C, RAPGEF1, RASGRP3, RB1CC1, RBM12,
RBM18, RBM25, RBM26, RBM3, RBM41, RBMS3, RBP2, RBP4, RBPJ, RBSN, RCBTB1, RCC2, RCCD1, RCN1, RCN2, RDH10, RECQL5, REEP3, REEP4, REPS2, RGS10, RGS2, RGS4, RHCE, RHOF,
RIDA, RIF1, RIMKLA, RIOK3, RIPK2, RLIG1, RLN2, RNASEL, RNF11, RNF13, RNF146, RNF213, RNF7, ROBO1, ROBO4, ROCK2, ROR1, RP11-645C24.1, RP5-1187M17.10, RPL17, RPL4, RPL41, RPL6, RPN2, RPS12,
RPS13, RPS18, RPS3, RPS5, RPS6KA4, RPS6KA5, RPS6KB1, RPSA, RRM2, RRP1B, RSAD2, RSU1, RTF2, RTN4, RTP4, RUNX1, RYR3, S100A10, S100A6, S100P, SAFB, SALL4, SAMD9, SAMD9L, SAMHD1,
SAPCD2, SAR1A, SAT1, SCARA5, SCARB1, SCD, SCN9A, SCOC, SCPEP1, SCRN1, SDAD1, SDC1, SDF4, SEC14L1, SEC14L4, SEC23A, SEC24D, SECISBP2, SEH1L, SEL1L, SEL1L3, SEMA5A, SEPSECS, SERBP1, SERINC1,
SERINC2, SERPINA3, SERPINB2, SERPINB7, SERPINE1, SERPING1, SERPINH1, SERPINI1, SESN1, SET, SFTPC, SFXN1, SGCB, SGPP1, SH2B3, SH2D5, SH3BGR, SH3BGRL3, SH3GL2, SH3RF1, SHB, SIRAL1, SIRPA, SKI, SLAIN2,
SLC12A2, SLC12A5, SLC12A6, SLC16A1, SLC16A2, SLC16A4, SLC16A9, SLC1A1, SLC1A3, SLC20A1, SLC22A5, SLC25A12, SLC25A24, SLC25A27, SLC27A5, SLC2A4RG, SLC31A2, SLC33A2, SLC35B2, SLC35D2, SLC35E1, SLC35F2, SLC35F6, SLC35H1, SLC38A2,
SLC44A1, SLC4A11, SLC4A4, SLC6A8, SLC7A1, SLC9A6, SLC9D1, SLFN11, SLMAP, SLPI, SMARCA2, SMC1A, SMIM7, SMNDC1, SMPD1, SMS, SMU1, SMURF2, SNAPC1, SNCA, SNHG8, SNRPC, SNRPD1, SNRPD2, SNRPG,
SNTB2, SOD3, SORBS3, SOX21, SP100, SP140, SP3, SPAST, SPATA17, SPEG, SPHAR, SPIN3, SPINT1, SPINT2, SPOCD1, SPOCK2, SPRYD7, SPTLC1, SPTLC2, SPTSSA, SPTSSB, SPTY2D1, SRD5A1, SRPRA, SRRT,
SRSF7, SSB, SSPN, SSTR1, SSX2IP, ST3GAL1, ST3GAL6, ST6GAL1, ST8SIA2, STAC, STAMBP, STARD3NL, STAT1, STAT2, STEAP3, STING1, STK10, STT3A, STT3B, STX7, SUGCT, SUPT3H, SURF4, SWAP70, SYK,
SYMPK, SYN1, SYNCRIP, SYNE2, SYNJ2BP, TACC1, TAF1B, TANK, TAP1, TARDBP, TATDN1, TBCE, TBL1X, TBL1XR1, TBL1Y, TBPL1, TBX2, TCAIM, TCEA3, TCF12, TCF19, TCF20, TCF3, TCF4, TCF7L2,
TDRD7, TEC, TENT5C, TERF1, TFF1, TFF2, TFPI2, TGDS, TGFB1, TGFB2, TGM2, TGOLN2, THAP2, THAP5, THEMIS2, THSD1, TIAM1, TIMM10B, TIMM17A, TIPE1, TJP1, TJP2, TLCD3A, TLE4, TLE5,
TM2D3, TM7SF2, TMC5, TMC7, TMCC1, TMED10, TMEM106B, TMEM107, TMEM109, TMEM121, TMEM126B, TMEM127, TMEM129, TMEM132A, TMEM140, TMEM154, TMEM158, TMEM187, TMEM41B, TMEM45A, TMEM59, TMEM64, TMEM80, TMEM92, TMEM97,
TMEM9B, TMPO, TMPRSS2, TMTC1, TMTC4, TNC, TNFAIP3, TNFSF10, TNRC18, TNRC6B, TNS4, TOM1, TOMM20, TOMM22, TPD52L2, TPI1, TPRKB, TPT1, TRA2A, TRERF1, TRIM22, TRIM38, TRIM45, TRIM6, TRIM8,
TRIP11, TRMT5, TRPC4AP, TSC1, TSC22D2, TSNAX, TSPAN2, TSPAN5, TSPAN8, TSPYL1, TSPYL5, TTC7B, TTC9C, TTR, TTYH2, TUBA4A, TUBB1, TUBB4A, TUBB4B, TUBB6, TULP4, TXNDC12, TXNIP, TYMS, UAP1,
UBALD2, UBE2E2, UBE2G2, UBE2M, UBE2N, UBE2Q2, UBE2W, UBE4B, UBP1, UBR1, UCP2, UGDH, UGP2, ULK1, UROS, USF3, USP21, USP36, USP37, USP42, USP46, VAMP4, VAPB, VASH2, VASN,
VAV2, VCL, VEGFA, VEGFC, VGLL4, VNN1, VPS13B, VPS25, VPS26A, VPS54, WBP1L, WBP4, WDR12, WDR27, WDR35, WDR41, WDR5B, WDR72, WDR76, WFIKKN1, WIPF1, WNT4, WSB2, WWOX, WWP1,
XAF1, XK, XPO4, XRCC4, XRN1, YAF2, YEATS2, YKT6, YME1L1, YOD1, YTHDC2, YWHAG, YWHAQ, YWHAZ, ZBED1, ZBTB2, ZBTB25, ZBTB35, ZBTB47, ZC3H12D, ZC3HAV1, ZCCHC14, ZDHHC21, ZEB1, ZGPAT,
ZMPSTE24, ZNF106, ZNF215, ZNF226, ZNF236, ZNF30, ZNF302, ZNF367, ZNF37A, ZNF419, ZNF480, ZNF507, ZNF518B, ZNF695, ZNF706, ZNF71, ZNF765, ZNF790, ZNFX1, ZNRF1, ZRANB1, ZSWIM5, ZYG11B, ZYX

Signature: StemCell_Nuytten08_1622genes
Table S1. List of all genes with a significantly changed expression level after the knockdown of NIPP1  as determined by SAM analysis (P< 0.05).
